fatty acid beta-oxidation
Homo sapiens, miEAA, miRPathDB GO Biological process mature

microRNAs (3):
hsa-miR-155-5p, hsa-miR-33a-5p, hsa-miR-126-3p
